TGA6 binding targets (part 2 of 2)
Arabidopsis thaliana, Plant Cistrome DAP-seq (O'Malley et al. 2016)

Family: bZIP
Product: TGACG motif-binding factor 6
GEO sample: GSM1925787
Assay: DAP-seq on native, methylated leaf genomic DNA
Peaks: 13532
Target rule: peak summit from 1,000 bp upstream to 200 bp downstream of the gene start

Genes with a peak near their start, continued:
AT5G45790, AT4G35130, AT3G61670, AT3G49970, AT3G28590, AT4G31805, AT2G41960, ACS9, UTR1, FIB, CNX3, AT1G04290, AT3G03290, ATATH8, TBL45, NRPB9B, AT3G21600, AT4G22230, EBF1, LPP2, sks9, CYCP4;3, RAB1C, AT5G64730, AT4G18860,
AT1G26410, AT4G31330, AT1G59790, AT3G46240, AT5G64550, AT5G65440, SHM4, AT4G27654, NET2C, TAC1, AT4G12700, AT5G27930, AT4G26960, AT2G36200, AT4G18501, AT5G06220, AT2G35580, EPC1, AT1G16560, AT3G15550, JAC1, AT3G57120, AT3G46080, POM1, BZIP49,
AT5G22450, ABCA7, AT1G03150, AT1G15250, TT7, DAD2, AT1G34280, COX19-2, AT1G07870, AT1G74830, AT2G36090, FIP1, BGAL14, AT5G25030, URE, AT2G41760, PPD6, PMEPCRF, MIR172b, NAP12, CNGC3, AT5G62420, WRKY62, PYE, c-NAD-MDH2,
NSH5, THI2.2, NPQ7, CYP89A6, AT2G15630, ALDH2C4, AT3G24150, RHD1, HWI1, AT2G45290, AT5G14580, AT3G03680, PP2-A13, WRKY47, AAE1, AT3G29010, AT1G02370, UGT73B4, AT1G62850, BGAL7, AT2G47670, AT4G19140, AT5G41860, AT4G32380, VTE5,
TNO1, AT3G51710, TRM11, DAR2, AT5G46390, PIE1, PRPL11, ERS, AT3G56080, AT1G67920, AT1G08592, AT2G29260, AT2G01680, AT5G19890, NAC019, AT5G11700, AT3G07260, AT2G23960, ARI3, CYP71B3, MSL2, AT2G22180, AT3G58210, CLH1, AT3G24065,
AT5G49140, SUVH6, AT5G64640, AT1G28680, IAA9, AT4G01140, PHT4;2, CRF1, LBD11, COR314-TM2, AT5G57567, SRC2, HCF244, AT1G68875, TRS120, AT5G55135, AT3G13224, AT5G39960, NUDT12, AT5G44060, AGO4, RHA1B, AT4G28550, AT5G24490, SPDS1,
AT1G21800, AT5G66470, NUDT10, EC1.5, AT1G19230, CALS1, AT1G03260, AT3G11825, AT3G56250, TPS21, LBD1, NIMIN-3, ROPGEF6, AT5G53380, AT5G04970, AT4G32290, AT1G72100, AT5G15510, HUA2, AT3G53402, AT2G39690, AT5G54320, AT3G57570, AT5G58400, AT5G14130,
AT4G26240, EXT6, AT2G25460, IAA5, AT2G19350, AT1G79890, AT1G77960, AT2G29320, OTP81, AT3G57320, ZIP9, AT3G02960, CCD7, SARD1, SCAMP2, RNS3, AT1G16940, AT1G03495, AT3G12440, AT1G55220, AT3G22723, AT4G14490, NAC089, LHCB2.3, AT3G12410,
AT1G29120, AT2G35637, AT5G25340, AT5G11930, OFP7, PERK14, ATZW10, AT2G46810, EDA8, AT3G29033, AT4G26095, AT1G32140, LCR59, NPY3, AT4G24630, MIR160a, BGAL16, APS3, AT3G61270, AT2G42750, AT5G53750, AT3G51250, IDH-IV, AT3G46360, AT1G80320,
AT5G57610, U3D, LBD39, AT1G09820, AT2G39865, SIK1, CIPK16, CLPP5, AT1G50732, AT4G28706, AT3G61390, TAF14, AT5G12920, AT5G17000, AT1G09520, AT1G23040, UKL3, AT3G46280, AT1G09460, HB-8, AT5G01350, RIBA3, AT4G15955, SEN2, AT2G23230,
MC4, NUDT22, AT1G78840, AT3G54510, AT1G72530, AT1G10150, AT1G19530, AT4G26630, AT2G42560, LEA, AT5G65533, AT5G40670, AT2G01554, FIP2, NACA2, IMPA-6, AT3G60510, NHX8, AT4G09630, CYP82C4, NADK1, MYA1, AT5G62760, AT2G18240, GSTU2,
HSFA9, AT2G30620, AT1G73430, AT2G34740, AT5G58620, AT3G43250, MIR156g, MEE3, AT5G18790, AT5G58100, AT3G52900, AT1G06360, AT1G78995, AT1G50603, ACYB-2, AT2G32150, AT5G06980, ATLP-1, AT5G04730, AT1G27640, AT2G01422, AT4G24910, HGL1, AT5G47550, RABA2c,
AT2G37195, NDT1, AT5G53635, AT2G35310, AT2G44660, AT5G59350, ARC5, AT1G76360, AT1G51090, SRPK4, AT1G20515, PIRL7, AT3G55600, AT2G46787, PSK4, ASG3, AT5G53045, ARR9, MYB23, AT1G77500, MUR1, ZIP7, AT3G62570, AT4G00695, NAC032,
MGDC, ATL5, SIP3, DOF4.7, CRK36, IQD22, AT1G05080, AT5G01570, ARP8, FDM2, MAC5A, NAC012, UNE5, AT2G46375, MAPKKK17, PTAC12, AT5G35910, AT2G38840, AT2G20870, AT2G43261, AT3G04650, IAA30, AT2G47610, AT2G27660, AT2G37780,
ARA4, AT5G41050, AT3G32930, AT1G67875, CYP86C4, AT1G77220, AT4G15120, GER1, AT5G28060, THH1, AT4G39470, B70, AT3G57020, AT1G11145, ATP3, TRFL7, AT3G04820, BIK1, AT4G31080, RECQ4B, AT1G06620, AT1G07030, PPa5, AT5G35380, MAPKKK6,
AT1G24230, AT3G06070, AT4G14900, AT5G35680, AT2G16190, Plsp2A, AT3G05770, AT2G36430, AT3G25840, AT5G02505, AT5G51900, AT1G04985, RIBA2, AT3G17950, AT1G55630, DUF6, MYB9, AT4G31340, CRT1a, SGR9, AT3G19235, AT1G68230, CYP71B16, AT1G56085, NdhT,
AT5G25080, AT1G44120, AT5G64970, AT5G63063, AT5G05230, AT1G22065, AT2G33435, AT1G44740, AT3G02100, AT1G17340, PCL1, MIR166f, AT5G61830, AT3G30456, SPS2F, AT2G37140, AT2G41610, TYRDC, AT5G23350, AT1G66850, GC2, AT5G18320, IQD23, AT3G15940, AT1G26762,
AT5G47290, AT3G60690, PUB9, LAC16, MYB97, AT4G20200, AT3G09340, AT2G17160, AT3G51540, AT1G11320, AT2G36670, CNX1, MIPS1, AT2G29780, BAM1, CKA2, HHP5, AT1G04650, GRX480, AT5G17670, WAKL2, DRT112, RDM1, ITPK1, AT3G06320,
AT5G50460, AT5G24480, CIPK23, AT5G39770, AT2G17760, AT1G61700, AT2G29880, AT1G51540, HEB1, AT1G72490, RHL41, AT1G18280, AT3G57680, AT4G27480, AT1G05340, CPISCA, EDA31, AT3G26360, GSA2, ANN5, AT5G57650, AT2G44410, AT5G24206, AT1G44990, AT4G16748,
AT2G16595, SQE6, WRKY75, SPDS3, AT2G43500, AT4G22233, AT5G45660, AT5G44410, IQD5, NOXY38, AT5G25070, AT5G11240, GUN1, AT4G26880, AT2G45406, AT3G03080, ALDH5F1, AT4G29950, TRFL6, AT2G44300, AT5G19060, XTH21, LTP5, AT1G45165, EMB2799,
CRR3, AT4G09440, PPC1, SQP1, AT5G45745, AT1G06000, AT1G73602, AT3G45955, AT5G61040, NIMIN1, AT5G15175, AT5G02580, AT3G29310, AT1G16670, AT1G18680, AT3G54000, AT2G36940, AT1G44780, AT4G11190, AT4G05150, AT5G46970, DGK2, RPC14, MBD4, AT2G39950,
PUP10, AT3G60450, NPR3, ATL15, AMSH1, AAE2, AT4G28790, UPM1, UVH3, AT4G25280, AT2G40430, AT5G18980, AT3G51270, MT1B, AT1G34050, AT4G16180, MIOX1, AT2G35605, DFR, HB26, AT2G40802, AT1G11592, PERK9, PLC4, LACS7,
AT1G51355, AtS40-3, AT5G22150, AT5G65470, ETR1, FRD3, AT4G05475, AT4G29400, AT5G09840, CHLI1, AT2G07200, AT4G29890, AT5G02530, AT4G32900, AT1G68430, U60.1F, GH9B16, AT5G59760, AT2G47115, AT1G75200, bZIP52, SUMO5, PDIL1-6, AT4G28380, AT4G33700,
PSB28, MYB3R-3, AT2G35840, AT5G02090, AT2G34330, HAI1, STO, AT4G31930, SVR3, ATAUX2-11, UBC5, AT1G21510, AT1G44160, FKF1, AT1G07830, AT3G49790, AT5G52547, GBF2, AT5G67140, AT2G41950, RBL6, ARGOS, AT3G03100, TPR1, AT1G27690,
TET14, AT2G41550, WNK4, AT1G57590, ATAF2, AT2G27340, TKL, AT2G21030, AT3G62990, AT1G01725, AT2G25330, GT72B1, AT5G15360, AT3G58410, AT3G54830, AT2G24545, PHB, CTF7, LOX6, SRF3, MAC3B, AT1G20480, AT3G20170, AT2G40480, LBD37,
UMAMIT20, AT5G56120, AT3G06590, AT2G26050, Fes1C, DRP3A, MIR868, AT4G24140, AT1G06030, AT1G21400, KCO3, AT4G38490, PMDH1, AT1G06590, GTE3, SLD1, SYN2, AT3G62860, AT1G76800, AT2G35450, AT3G50370, MIR158a, CENP-C, AT4G20210, AT5G09940,
AT3G49440, AT4G03200, AT5G40620, AT3G61930, AT5G37760, URH1, AT3G49980, MEE39, CLT2, GLYI4, AT1G61200, AT1G30630, AT3G19530, AT3G10130, AT5G19729, AT3G17940, AT5G45700, LBD41, UGLYAH, AT5G46020, NAKR3, PEX12, AT3G15920, MKK10, AT4G25040,
AT1G19310, AT2G17710, AT1G74730, AT4G03150, NIC2, AT5G09820, AT1G15270, MLO11, AT1G75210, AT5G58090, UMAMIT33, PDE340, SnRK1.3, DMR6, LSU3, AP3, AT3G23840, AT2G33550, AT2G23200, AT5G61865, ACA8, AT4G35360, AT5G46000, AT3G59150, SOUL-1,
AT1G51210, MES9, AT5G40490, AT3G24690, AT3G05860, AT2G19180, AT4G08210, MIR168a, AT4G39290, AT2G22088, PRF4, ALS3, SOX, PLDP2, RLP36, AT4G32700, MYB105, AT2G33690, AT1G75880, FER2, SHD, AT5G22070, UGT84A2, TADA, GH3.3,
AT3G36659, GRP2, AT1G19650, AT5G64180, HXK3, AT1G50470, AT3G56590, AT5G06630, AT5G53490, AT1G56270, AT2G47890, AT1G23170, AT1G18160, GPP1, AT1G09290, EDA10, AT1G61450, AT4G24590, AUG6, HDG12, CAT2, GGT4, AT4G05630, AT4G23880, AT5G15820,
AT3G11780, AT2G27420, SRS5, AT4G22960, AT3G01300, AT3G25597, emb1692, ABCG25, AT1G62420, FBA2, CLE3, ZYP1b, AT5G14730, CPD, ETG1, GolS10, AT1G55230, AT2G18520, AT4G22290, AT5G67130, CIPK18, CYP76C1, AT4G38480, AT5G54620, AT1G04990,
TEX1, ENDO5, AT1G17310, XRCC4, AT1G64120, AT5G10620, AT4G21500, AT3G61825, AT2G17940, AT1G53120, UBQ3, AT4G35980, AT1G01730, CBF1, AT3G55680, NdhO, AT5G19570, AT1G70960, DET1, CRK2, PA200, CYP722A1, AT1G07820, VAB1, AT2G29810,
PABN1, AT5G66650, BBD1, AT4G31075, DPA4, AT1G33790, AT4G36980, AT2G26160, FLA16, AT3G49420, NRPD2A, MIR164b, ZIP6, GRP19, WNK6, RAB8, AT1G80555, NDA1, WOX4, AT5G47440, ECHID, AT3G23620, AT3G06870, AT5G49400, AT1G32225,
AT1G61160, AT1G47970, AT5G02435, AT5G35526, AT4G19750, MIR396b, EXPB6, AT3G04970, AT1G61970, QRT2, AT5G01940, AT2G35030, GH9A1, AT3G56390, LBD2, AT3G15290, SSE1, AT2G28940, APK2A, AT1G76290, AT1G78865, AT2G24620, AT1G36675, AT5G66790, BETA-OHASE 1,
AT4G17720, AT5G53340, SIGF, BBX32, AT5G05720, NAC090, CAX11, CYP716A1, AT1G14518, BTS, AT1G03520, NF-YB11, AT2G45135, AT5G04440, AT1G03670, AT4G31510, MIR159a, AT1G06860, AT3G54190, AT4G11990, AT1G71070, PBA1, APO4, CCT2, AT3G51000,
UBP12, GLR3.6, AT5G23750, AT1G58265, AT5G25300, BIP2, bZIP68, AT3G03920, AT5G06970, AT3G05835, CXIP4, AT1G47395, AT2G35830, AT3G26670, CYP706A6, AT5G47180, BHLH101, AT1G23070, UBC32, AT3G49540, ERD15, SPP1, AT4G19829, AT5G44375, AT1G31150,
AT1G29760, AT3G56340, AT3G59020, AT1G20430, AT4G13030, CTF18, AT3G12130, HDA9, AT2G38010, LHT7, PUM22, MBD12, AT1G80910, AT1G08210, AT1G27150, PBC2, PEPKR1, ADK, AT4G21310, AT1G67855, AT5G14120, AT1G62070, ATRER1A, AT3G51530, AT2G38510,
TBL36, AT3G29110, PHYD, AT5G37340, AT4G24100, AT3G17560, HD2B, RGL2, ARA12, CRR42, AT1G15800, AT3G01329, AT5G65100, AT2G17670, AT4G09750, AT4G32360, AT1G53360, AT2G03260, IDH1, STV1, AT4G13180, AT5G61050, OPT3, HON5, SESA3,
AT3G10750, AT5G65540, DIN10, AT5G01542, THA1, AT2G04680, NAT12, AT4G40011, AT4G12370, AT4G02950, AT3G58320, TRFL8, PAA1, AT2G29170, WRKY10, AT5G61510, ASPGB1, AT1G65220, PMI2, AT2G42975, AT1G77890, AT3G21215, UGT73B3, AT4G19900, AT3G58020,
AT4G38280, EMB2766, AT4G22265, ARI11, PHT1;3, AT5G56140, AT3G21945, AT1G72200, AT1G12423, AT1G75810, bHLH071, NUDT18, AT3G44180, AT3G21590, AT5G09443, TGG1, AT4G39795, MEE15, AT3G11385, AT1G77810, IRX14-L, AT4G36560, AT5G18850, SQS1, AT1G27990,
XERO1, AT3G21140, NAC047, AT5G56452, AT3G50990, MYB101, AT5G58570, AT1G19960, EXO70H4, NIMIN-2, HTA7, AT2G23118, AT5G24820, AT5G15120, AT1G69460, AT4G39570, AT3G60480, AT4G18950, PIRL6, AT4G15430, AT5G63120, AT5G05250, ABCI21, AT3G50910, AT5G40510,
AT2G04410, AT4G08039, ABCG41, SAD2, SETH6, AT1G67950, AT3G14840, CYP96A5, CYP81D6, AT1G22080, AT1G29640, AT1G68700, PEP7, AT3G48209, AT3G30390, AT2G27500, AT2G33260, AT4G29600, AT5G23170, AT5G55040, AT3G07600, AT3G08780, AT5G23160, AT1G19000, AT5G41890,
EXO84B, AT4G33467, AT1G30170, AT2G40780, AT2G23210, AT1G66345, AT3G12290, AT5G04250, AT4G01230, AT3G49830, PYRB, AT1G66190, IBR10, AT2G48030, AT1G69170, LCR12, AT4G27900, AT1G47350, emb1473, AT2G47630, AT3G44430, GASA1, NAS2, AT2G24650, UGD2,
AT1G62870, PDS1, AT2G45990, AT3G18560, AT1G32430, AT1G63860, AT3G11510, SIG4, ALB3, AT3G62710, RPA2, AT3G58260, AT3G19274, ACA2, AT2G30100, AT5G66050, AT1G04850, AT4G26450, AT1G67760, RNS2, GIP1, AT1G05070, YSL5, AT2G27389, ATSDI1,
ECP63, AT5G51150, AT1G24130, AT2G12461, AT4G29570, AT3G17550, TSF, SDR3, PP2-A15, AT5G23155, AT3G58830, AT2G37840, AT3G47250, WR3, MRE11, AT2G24320, AT5G44265, ATCSA-1, AT2G29590, GRP3S, AT3G46470, MYB43, AT3G05640, AT4G37895, AT2G40910,
AT1G52590, AT5G44520, AT2G43090, AT1G68620, AT5G55100, AT4G34180, CYP709B2, EMB2754, HEME2, AT5G21940, AT2G37160, AT3G15534, TPPG, DES-1-LIKE, AT1G48510, MPK15, AT4G36170, AT5G65535, AT4G39300, AT1G13640, AT1G68670, AT2G29770, AT5G14080, AT1G29030, AT4G13530,
RIN13, AT1G03340, RKP, AT1G13230, AT2G35880, ACR12, ECA4, ANT1, MIR164c, AT1G61260, DGK3, PUMP1, AT4G33770, TUA2, TIM10, ICL, AT4G10940, AT2G24140, AT1G22900, AT5G11400, AT1G15470, AT4G03540, DL1E, FACE2, AT4G32750,
AT5G28160, AUG1, ASY3, DOR, TPK4, AT2G05530, AT1G52415, AT1G26790, KEG, SPY, AT1G21070, RALFL22, ASHR2, AT1G76020, STN8, CYP71B24, AT2G39710, AT4G39420, AT1G27461, MRPL11, AT1G46554, DIM1B, MUB5, CID6, CWINV5,
AT3G11100, TIN1, AT5G39120, UMAMIT32, FRA3, KINESIN-12B, MS5, AT5G19580, AT3G25190, AT2G31670, AT5G32440, AT2G24513, REN1, AT3G49460, AT5G08350, NAC076, AT4G21240, AT3G53380, AT5G38170, AT2G31945, AT1G22200, AT2G02410, EMB2775, AT2G19400, DJ1B,
ENO1, AT1G67105, AT2G46160, AT1G80133, AT5G10080, RAB28, PGR5-LIKE A, AT2G44175, AT2G46995, ROH1, AT1G53660, AT4G00005, AT1G67820, FQR1, AT2G04420, PTAC2, CPL3, AT3G29230, AT3G04130, AT3G42150, RABA4C, NAC053, AT5G36160, AT1G65486, AT5G01880,
GRI, AT3G09870, AT4G19420, AT5G02870, AT3G46450, AT3G16610, ELP, DJ1A, AT1G13470, AT3G14880, AT5G40660, AT5G64480, AT5G17850, AT1G20500, RPL3B, AT5G47300, AT1G65720, VAT1, AT5G38500, KCO1, AT3G10680, AT1G69570, AT2G36140, AT4G01870, AT5G05435,
AT4G10730, AT3G28580, AT3G63020, AT5G14530, AT4G12735, MFP2, AT1G80530, XTH9, UGT74E2, AT5G46595, SAG24, UBQ4, AT4G12050, PP2-A1, AT4G34600, BRX, AT2G28710, GLR2.2, AT1G44478, SHL1, AT3G49055, AT1G02110, AT4G09587, AT3G28330, CYP702A3,
AT4G26310, SBP2, AT3G62120, AT2G46630, AT1G26660, AT4G01040, RHS19, WRKY46, PRR5, AT2G02770, AT4G30760, AT3G59270, AT1G19540, AT5G45440, AT1G26900, AT3G57540, WAVH2, AT3G15830, BAM4, AT4G22630, STP12, PGLCT, AT5G45180, PCC1, AT5G13470,
AT4G15715, AT1G54355, SD1-29, AT3G54680, VAD1, AT5G15790, AT4G01670, AT1G68872, AT2G39410, MIR161, HCF152, SCRL7, AT1G21420, AT4G15620, AT3G04310, NUFIP, CPL5, KOM, BRU6, CYP705A5, OEP16-1, AT2G40420, AT4G29930, LURP1, AT5G39350,
SKIP6, AT5G27470, ABCI17, AT1G02360, AT2G32235, AT3G02860, AT1G23970, AT3G11560, EMB2024, AT4G31695, AUF1, AT2G32905, SNX2b, AILP1, AT4G13010, AT1G15590, AT5G04020, OLEO1, UBA1, AT5G17700, AT4G33540, FLS5, GSA1, AT5G65120, SCL1,
PIN4, AT2G01010, SRF2, AT3G56140, AT3G61035, AT1G67238, A/N-InvA, AT1G79170, AT1G30870, AT5G42510, AT2G17010, AT3G03620, AT2G10260, AT4G38310, AT5G28730, AT3G13223, AT1G60380, AT4G22870, AT3G60790, AT1G14930, PSAE-1, AT5G01760, AT1G54220, AT2G36930, AT2G23171,
eIF4E3, WRKY6, AT2G24440, AT3G24230, AT3G16990, AT4G28890, AT4G24440, AT3G59740, AT4G20080, AT1G16500, AT4G30500, AT3G56020, TIR1, CYP71A26, AT3G09550, AT5G15500, AT3G30380, AT3G44140, FIM1, AT1G68300, IAA16, AT1G30020, AT1G67910, YUC8, AT3G56050,
GMI1, RR18, AT3G27600, AT5G62080, AT2G43340, GA3OX2, MYB22, TRM17, AT5G20885, AT2G09990, AT1G02810, AT1G19110, TRFL3, AT3G59330, AT5G01070, AT1G76520, CBR, AT3G07250, AT1G28700, AT3G52800, GAMT2, EXT3, AT3G01472, REF4, AT5G15220,
AT1G73710, AT2G04070, MEE62, AT1G73390, AT1G15045, AT3G45310, AT4G10470, AT5G66770, CAD1, AT5G04500, HAI2, CYP71A15, APR2, AT2G25500, AT2G22760, AT2G44020, AT3G15240, AT3G50320, AT3G24516, PDR2, AT1G01970, AT5G19390, AT4G14720, AT2G19150, AT1G67450,
AT3G59490, AT3G27400, AT1G11880, AT1G52330, AT3G59390, SSI2, GATL7, AT3G53080, SPHK2, AT1G04910, AT5G57100, AT1G70380, AT5G38910, ckl12, AT3G29240, AT5G60080, PC1, CCH, AT2G02520, UGT75B1, AT5G49860, ATTPPA, APT2, LGO, AT2G42770,
AT5G14990, INDH, STP14, AT3G17340, AT4G25580, EXPA6, AT2G29430, AT4G30750, PRA1.A3, DSPTP1, AT2G38646, ACX2, SYP121, AT4G36820, REV3, MAKR1, AT5G46380, CYCP4;1, AT3G56550, AT2G31610, P40, AT4G32378, ATS3, AT1G71520, AT1G02700,
UGT73B2, AT2G39430, AT4G20220, AT3G29070, AT3G08790, AT3G57310, AT4G20690, AT1G77640, AT5G01320, CDF2, AT5G55290, AT1G10800, AT3G14380, YLS7, HB33, AT2G31690, GRP2B, AT5G50140, ALA3, RBOHB, SUT4, AT3G16560, AT2G42150, IGMT5, CIB22,
PHB1, AT3G27831, AT5G22780, MAP1B, AT4G33905, AER, AT3G48760, AT1G03810, DIN9, AT2G18190, CAF1b, AT2G27330, AT1G64370, AT4G28815, AT2G29510, PMAT1, AT2G01580, ABCC3, AT5G54540, RTFL17, SYP51, GUN4, AT3G18815, ESL1, AT5G60400,
AT5G49320, AT2G24550, AT1G03920, AT2G21700, AT3G06460, AT1G27000, AT5G16235, AT1G17670, BGLU40, LAX1, BIP3, DFO, CER1, FH6, PIRL2, AT3G18770, ACL5, AT2G39400, mtLPD1, AT5G54865, CSLG3, EXLA3, THAS1, AT5G45120, COPT1,
AT5G58150, AT3G20380, CP12-3, PnsL1, AT3G01572, LTI78, RUS1, AT3G24518, AT3G10580, TAS2, RABG3B, ASB1, CDSP32, PRS, RPD1, ATG8E, scpl46, AT5G04000, MAN7, AT1G15650, AT3G02420, AT3G05425, AT2G20270, AT2G37150, DHAR2,
AT3G20010, CYP704A1, AT5G04480, HMA5, AT5G63300, AT2G01740, PSRP3/1, AT5G62820, AT4G00905, SIZ1, AT3G51990, NOP56, CRT1b, AT2G16800, RLP12, AT4G00670, GALS3, DER2.2, AT1G07080, MED22B, GI, AT2G04845, AT5G40945, AT1G73810, AT1G62760,
MAP70-2, KCS18, AT5G14470, XXT4, AT3G09630, ABCF2, AT1G11300, AT1G49330, CYP710A1, SETH2, TPR7, AT1G26270, AT1G75900, AT3G20340, AT1G05120, SCAR2, AT1G20810, AT2G34970, AT1G77770, AT5G06700, AT2G40995, AT5G38000, AT3G05080, EMB2771, ZF1,
VIT1, AT1G19240, IAA20, AT1G27921, AT1G03350, TRP1, AT4G14100, AT2G30766, GA2, NAC096, AT2G12945, BBX29, AT3G22440, AT5G05360, AT1G16705, TPPC, AT1G80540, AT5G16110, AT5G05060, AT2G22955, GEA6, AT5G52950, ABCB16, SWEETIE, SETH1,
MYB117, AT2G43480, NPL41, AT3G46770, AT1G63820, AGL51, STE1, AT3G27884, AT3G62320, ZIF1, RMA1, AT5G26070, AT1G53400, GATA19, GCH, BPM1, HB-3, AT2G36950, AT3G13760, AT1G20970, AT1G73875, ISU1, CYP79C1, ARL, AT3G02065,
GLX2-4, AT4G03010, AT1G52820, AT3G61980, AT4G27660, AT5G61820, AT5G22460, AT2G30760, CRU3, AT5G02025, AT1G27050, PHS1, AT3G45620, AT3G03010, AT1G53010, NAC014, AT4G19220, ICK1, ABCG4, AT1G74360, AT3G13525, IAA28, NET1C, HSA32, AT5G10650,
AT1G20890, AT5G22270, AT3G50845, AT1G20880, OPT2, AT4G37295, AT2G28730, AT2G47010, AT2G44800, AT5G03905, AT1G77610, AT4G22000, GAMT1, RLP57, AT3G50020, MGP, AT3G21351, AT5G35735, AT2G22610, CRB, AT5G46115, RAD9, AT1G07210, FLP1, CPA,
AT4G11210, EXL4, AT1G77020, AT3G55540, AT3G62950, APS1, UGT72B3, AT4G09520, AT2G25760, CYT1, AT5G55580, AT3G16300, AT1G72125, AT5G52220, AT5G05300, SP1L4, AT2G28105, AT3G46020, KRP2, AT4G24420, AT5G55855, AT4G30400, DMP7, AT5G07600, AT3G14910,
SIB2, AT3G61750, AT5G64220, AT5G64505, ATAF1, AT1G22767, TDF1, TBP1, AT4G18205, AT1G03540, SDRB, AT4G34320, AT3G21460, AT5G03400, AT5G11280, DREB2A, GRH1, ORP3B, AT1G54240, AT1G71250, AT2G22880, AT5G47590, IDA, AT5G62620, AT5G09445,
AT2G41870, AT2G15020, AT2G37960, AT3G28430, AT2G24250, GH9B7, ALIS5, UMAMIT36, BTR1L, AT1G77290, AT1G30760, EMS1, AT3G50860, AT4G17612, AT5G16375, SDD1, SEP2, SCAMP3, MYB48, RCI3, AT3G02370, LBD18, NF-YA1, SWEET11, AT1G01880,
NAC083, AT3G24600, ATPUP13, AT2G25260, AT4G22860, AT2G01640, NAC102, PDIL1-1, AT1G24060, HLL, AT5G03406, COPT2, scpl28, MRL1, AT5G27290, AT2G27720, WAKL4, GSTU1, AT1G67400, SRP3, AT2G41231, LAC13, AT1G09500, ALDH22A1, LACS8,
AT1G10020, AT5G19870, AT4G11350, APE1, AT5G44330, CYP82G1, AT5G14390, AT3G48480, CYP71B6, AGC1.5, NQR, AT4G38070, AT4G20760, AT1G08670, UNE18, IMD2, AT3G46170, PMDH2, FPS2, AT4G16510, AT2G21920, AT4G17310, AT5G17090, AT5G09370, AT5G64170,
AT1G30190, AT1G05785, AT2G06500, AT5G53486, AT1G72820, AT3G02390, AT5G53360, AT1G73885, AT5G49900, XRN4, AT3G63220, ALG3, AT2G34355, HISN5B, AT3G12460, UGE1, RHA1A, CPFTSY, AT5G24880, PAL1, PATL1, AT2G16980, AT2G21760, cpHsc70-2, RP1,
AT5G23650, AT2G27480, GTE2, ACD32.1, AT4G23620, AT3G18350, AT3G51470, CYP712A1, FEY, OTLD1, AT5G02160, AT2G38390, MEO, AT2G01630, AGO1, AT3G22410, AT1G71410, AT4G02120, AT2G46520, HAE, AT3G17080, AT1G24735, SAR1B, AT1G78910, AT1G22870,
RFNR2, AT1G01230, AT1G22950, AT2G31040, SDIR1, MC8, ZFHD1, AT5G45690, AT4G38405, GLOX1, CRK37, AOX2, AT1G17147, AT3G01324, AT3G11395, ELF4-L4, GH3.9, GIK, AT1G21350, AT5G64910, AT5G43020, AT5G11980, SKIP1, AT2G43120, CRK27,
MIR407, AT4G36010, AT5G13520, OPR2, AT5G53930, ATC, ATH13, AT3G02120, AT5G23640, AT5G56800, HAOX2, AT1G17450, HK5, COR27, AT3G21770, CDT1B, AT5G27760, AT3G54100, AT5G52750, AT5G02615, AT1G67930, AT5G58160, AT4G34560, p24beta2, ISA1,
AT1G74140, HSFA3, LPA3, PUCHI, AT1G53163, SPP, AT4G26410, KUP3, AT2G32910, ABF3, UMAMIT10, RECA2, GPT, MGT1, AT1G73570, RTFL11, AT4G32285, CKS, AT1G09200, AT5G39250, AT1G44770, AT1G53540, AT1G08950, CMT2, AT5G28620,
AT5G51110, SESA2, AT1G61475, AT1G28250, AT3G62260, G6PD4, AT1G50910, NPX1, AT1G21810, AT5G67410, AT4G11940, AT1G03743, AT4G11730, WRKY54, ENODL14, AT1G54740, AT5G43830, TRM34, DER2.1, AT2G47710, UNE11, RFL1, AT1G75335, ETP1, ER,
AT5G14980, AT4G19160, AT5G63190, AT2G28480, AT2G03700, AT4G29610, AT3G13310, AT5G40320, AT2G39390, AT1G22600, bHLH39, AT1G13160, AT1G10090, AT5G23405, AT2G25570, APG8A, BIOF, AT3G22570, AT5G07170, AT5G09620, MEE44, AT1G68140, AT4G22592, HB-1, AT2G47200,
AT5G22490, AT1G63240, PKT3, AT1G22910, OBP3, LACS9, AT5G45200, ABCC8, AT3G28040, AT3G19895, HUB2, VPS35B, AT3G60286, AT3G13340, AT3G51140, AT3G52070, AT1G34030, AT1G48180, AT2G04830, VAMP712, AT5G37430, MEE53, STM, AT2G36030, CPK5,
COPT3, AT5G44440, AT2G36370, AT3G45220, DEG4, AT1G78170, AT4G14600, PRR9, AT5G55132, AT4G08250, AT1G04960, AT1G12440, AT1G26680, AT4G03565, AT3G09975, AT4G34630, PSAN, PRMT1A, AT1G42480, PDIL2-2, PFL, AT5G04460, EXL3, BGLU33, ZKT,
UBP13, AT4G01671, AT1G64600, AT2G20142, SYP23, AT5G60250, AGL46, AT2G42970, AT2G18670, AT2G43800, AT3G55690, AT1G24405, WRKY70, NEF1, ATG8G, ASD1, AT3G51730, AT1G36095, PLPB, RWP1, AT1G17330, AT5G56020, AT2G19410, PIN5, BZIP53,
AT1G34220, AT1G43630, AT4G01600, AT3G10720, AT2G36632, PTR2, UBP24, AT1G21975, SYP111, TSO1, AT2G25737, AT3G53390, AT5G22190, SHV3, VTC2, PUM18, ATPMEPCRC, AT2G20720, ABCI18, AT5G03830, MIR165a, SEP1, AT3G15870, AT5G09560, rps15ae,
AT3G54802, AT4G15010, AT3G14067, ERD7, AT1G23150, AT4G30260, SPPA, GPAT5, AT3G45050, LSM2, AT1G68220, AT2G46290, AT4G35170, AT2G36300, AT3G62988, AT2G04900, AT2G17500, AT3G47830, AT4G25620, FAD6, MIR391, emb2386, AT2G39790, U1.5, AT3G15548,
AT5G35660, DWA3, AT3G07540, AT2G39860, AT1G75960, HVT1, BAK1, AT1G22190, AT1G78020, AT5G66340, AT1G01910, AT4G16745, AT5G37350, AT5G24210, SIP1, AT3G03790, AT3G61680, AT5G42895, AT4G19880, UMAMIT16-psi, AT2G42390, GSTF14, AT3G61826, NCBP, CKX5,
AGL8, AT4G00085, GSTU18, ALKBH2, AT3G48390, AT3G06520, CRK10, AT2G16890, AT5G66840, FEZ, AT1G32470, AT1G52780, CCB3, EMB2453
